# Patent Foramen Ovale

Organism: Homo sapiens
Source: Enrichr library GeDiPNet 2023
Set type: genes associated with a disease
Resource: http://gedipnet.bicnirrh.res.in/

Genes (51):
AAR2 ACADVL ADNP ALG12 ASCC1 ASXL1 B3GAT3 CHST3 COL11A1 DSE DVL3 FANCI FGF14 FLCN FLNC GAA GATA6 GDF1 HNRNPK HSPA9 IGF1R LTBP4 MAP3K7 MED13L MYH6
NCAPG2 NF1 NKX2-1 NKX2-5 NONO NOTCH1 NSD1 PACS1 PEX26 PHGDH PIGN PIGQ PLD1 PPP1CB RAC1 RPL11 SOS1 STAMBP STAT1 TALDO1 TKT TMEM94 TRRAP TSFM UBE2A
WDR35
